Organism: Homo sapiens
Source: TFLink, small-scale evidence

Targets (61):
- GH1 (growth hormone 1): chromatin immunoprecipitation assay, electrophoretic mobility shift assay, inferred by curator [HTRI, TRRUST]; PMID 17991764, 29087512, 22900683
- F2 (coagulation factor II, thrombin): chromatin immunoprecipitation assay, inferred by curator [GTRD, ORegAnno, PAZAR, ReMap, TFactS_via_DoRothea]; PMID 29126285, 26578589, 12911579, 22761861, 18971253, 27924024
- MTTP (microsomal triglyceride transfer protein): chromatin immunoprecipitation assay, inferred by curator [GTRD, ORegAnno, PAZAR, ReMap, TRRUST]; PMID 29126285, 22357705, 26578589, 18971253, 27924024, 29087512
- NPC1L1 (NPC1 like intracellular cholesterol transporter 1): chromatin immunoprecipitation assay, inferred by curator [GTRD, ORegAnno, PAZAR, ReMap, TFactS_via_DoRothea, TRRUST]; PMID 29126285, 26578589, 22761861, 18971253, 27924024, 21123766 and 2 more
- CYP2D6 (cytochrome P450 family 2 subfamily D member 6 (gene/pseudogene)): chromatin immunoprecipitation assay, inferred by curator [GTRD, ORegAnno, PAZAR, TRRUST]; PMID 26578589, 18971253, 27924024, 11752221, 29087512
- CYP2C9 (cytochrome P450 family 2 subfamily C member 9): chromatin immunoprecipitation assay, electrophoretic mobility shift assay, inferred by curator [GTRD, HTRI, ORegAnno, PAZAR, ReMap, TRRUST]; PMID 29126285, 20086032, 18552123, 16540586, 26578589, 16882880 and 5 more
- CYP2B6 (cytochrome P450 family 2 subfamily B member 6): chromatin immunoprecipitation assay, inferred by curator [GTRD, ORegAnno, PAZAR, ReMap, TRRUST]; PMID 29126285, 26578589, 18666237, 18971253, 27924024, 29087512
- MAP4K2 (mitogen-activated protein kinase kinase kinase kinase 2): chromatin immunoprecipitation assay, inferred by curator [GTRD, ORegAnno, PAZAR, ReMap, TRRUST]; PMID 29126285, 26578589, 18971253, 27924024, 14612449, 29087512
- CYP2C8 (cytochrome P450 family 2 subfamily C member 8): chromatin immunoprecipitation assay, electrophoretic mobility shift assay, inferred by curator [GTRD, HTRI, ORegAnno, PAZAR, ReMap, TFe_via_DoRothEA, TRRUST]; PMID 29126285, 22458515, 20086032, 26578589, 18971253, 27924024 and 2 more
- AKR1C4 (aldo-keto reductase family 1 member C4): chromatin immunoprecipitation assay, electrophoretic mobility shift assay, inferred by curator [GTRD, HTRI, ORegAnno, PAZAR, ReMap, TFactS_via_DoRothea, TRRUST]; PMID 29126285, 26578589, 11284743, 22761861, 18971253, 12220531 and 3 more
- SOAT2 (sterol O-acyltransferase 2): chromatin immunoprecipitation assay, inferred by curator [GTRD, IntAct_via_DoRothEA, ORegAnno, PAZAR, ReMap, TRRUST]; PMID 22155889, 29126285, 24234451, 19478207, 26578589, 18971253 and 2 more
- APOA2 (apolipoprotein A2): chromatin immunoprecipitation assay, inferred by curator [GTRD, ORegAnno, PAZAR, ReMap, TRRUST]; PMID 29126285, 1639815, 26578589, 18971253, 27924024, 29087512
- HNF1A (HNF1 homeobox A): chromatin immunoprecipitation assay, inferred by curator [GTRD, ORegAnno, PAZAR, ReMap, TRRUST]; PMID 29126285, 9792724, 26578589, 18971253, 27924024, 29087512
- UGT2B7 (UDP glucuronosyltransferase family 2 member B7): chromatin immunoprecipitation assay, inferred by curator [GTRD, ORegAnno, PAZAR, TRRUST]; PMID 26578589, 21415305, 18971253, 27924024, 29087512
- LDLR (low density lipoprotein receptor): chromatin immunoprecipitation assay, inferred by curator [GTRD, ORegAnno, PAZAR, ReMap, TRRUST]; PMID 29126285, 26578589, 18971253, 27924024, 21123766, 29087512
- PCSK9 (proprotein convertase subtilisin/kexin type 9): chromatin immunoprecipitation assay, inferred by curator [GTRD, ORegAnno, PAZAR, ReMap, TRRUST]; PMID 29126285, 26578589, 18971253, 27924024, 21123766, 29087512
- GUCY2C (guanylate cyclase 2C): chromatin immunoprecipitation assay, inferred by curator [GTRD, IntAct_via_DoRothEA, ORegAnno, PAZAR, ReMap]; PMID 29126285, 24234451, 26578589, 22750460, 18971253, 27924024
- TBP (TATA-box binding protein): chromatin immunoprecipitation assay, inferred by curator [GTRD, ORegAnno, PAZAR, ReMap, TRRUST]; PMID 29126285, 19805548, 26578589, 18971253, 27924024, 29087512
- SERPINA1 (serpin family A member 1): chromatin immunoprecipitation assay, inferred by curator [GTRD, IntAct_via_DoRothEA, ORegAnno, PAZAR]; PMID 22155889, 24234451, 26578589, 18971253, 27924024
- GPR39 (G protein-coupled receptor 39): chromatin immunoprecipitation assay, inferred by curator [GTRD, ORegAnno, PAZAR, ReMap, TRRUST]; PMID 29126285, 26578589, 18971253, 27924024, 29087512, 17488974
- UGT1A7 (UDP glucuronosyltransferase family 1 member A7): chromatin immunoprecipitation assay, inferred by curator [GTRD, ReMap, TRRUST]; PMID 20406851, 29087512, 29126285, 27924024
- ABCC6 (ATP binding cassette subfamily C member 6): chromatin immunoprecipitation assay, inferred by curator [GTRD, ORegAnno, PAZAR, TRRUST]; PMID 26578589, 20463007, 18971253, 27924024, 29087512
- GCK (glucokinase): chromatin immunoprecipitation assay, inferred by curator [GTRD, TRRUST]; PMID 14612449, 29087512, 27924024
- ACAT2 (acetyl-CoA acetyltransferase 2): chromatin immunoprecipitation assay, inferred by curator [GTRD, ORegAnno, PAZAR, ReMap, TRRUST]; PMID 29126285, 19478207, 26578589, 18971253, 27924024, 29087512
- CYP7A1 (cytochrome P450 family 7 subfamily A member 1): chromatin immunoprecipitation assay, inferred by curator [GTRD, HTRI, IntAct_via_DoRothEA, ORegAnno, PAZAR, ReMap, TRRUST]; PMID 29126285, 23626788, 24234451, 26578589, 15331348, 16488887 and 5 more
- MYC (MYC proto-oncogene, bHLH transcription factor): chromatin immunoprecipitation assay, inferred by curator [IntAct_via_DoRothEA, ORegAnno, PAZAR, ReMap, TRRUST]; PMID 29126285, 24234451, 26578589, 23714368, 18971253, 29087512
- GFER (growth factor, augmenter of liver regeneration): chromatin immunoprecipitation assay, electrophoretic mobility shift assay, inferred by curator [GTRD, HTRI, ORegAnno, PAZAR, ReMap, TRRUST]; PMID 29126285, 26578589, 18513187, 18971253, 27924024, 29087512 and 1 more
- TCF7L2 (transcription factor 7 like 2): chromatin immunoprecipitation assay, inferred by curator [GTRD, ORegAnno, PAZAR, ReMap, TRRUST]; PMID 29126285, 22951069, 26578589, 18971253, 27924024, 29087512
- EPHX1 (epoxide hydrolase 1): chromatin immunoprecipitation assay, inferred by curator [GTRD, IntAct_via_DoRothEA, ORegAnno, PAZAR, ReMap]; PMID 29126285, 24234451, 26578589, 18971253, 27924024, 23714182
- CYP8B1 (cytochrome P450 family 8 subfamily B member 1): chromatin immunoprecipitation assay, inferred by curator [GTRD, IntAct_via_DoRothEA, ORegAnno, PAZAR]; PMID 24234451, 26578589, 15550563, 18971253, 27924024, 15933209
- CYP27A1 (cytochrome P450 family 27 subfamily A member 1): chromatin immunoprecipitation assay, inferred by curator [GTRD, ORegAnno, PAZAR, ReMap, TRRUST]; PMID 12957378, 29126285, 26578589, 18971253, 27924024, 29087512
- NR1I2 (nuclear receptor subfamily 1 group I member 2): chromatin immunoprecipitation assay, electrophoretic mobility shift assay, inferred by curator [GTRD, HTRI, ORegAnno, PAZAR, TFe_via_DoRothEA, TRRUST]; PMID 12601364, 22458515, 26578589, 18971253, 27924024, 29087512 and 2 more
- CYP2A6 (cytochrome P450 family 2 subfamily A member 6): chromatin immunoprecipitation assay, inferred by curator [GTRD, IntAct_via_DoRothEA, ReMap]; PMID 27924024, 29126285, 17978169, 24234451
- LIPC (lipase C, hepatic type): chromatin immunoprecipitation assay, inferred by curator [GTRD, ORegAnno, PAZAR, TRRUST]; PMID 26578589, 18971253, 27924024, 29087512, 16603721
- MMP7 (matrix metallopeptidase 7): inferred by curator [TRRUST]; PMID 15000152, 29087512
- EBP (EBP cholestenol delta-isomerase): chromatin immunoprecipitation assay, inferred by curator [GTRD, ORegAnno, PAZAR, TFactS_via_DoRothea]; PMID 12855700, 26578589, 22761861, 18971253, 27924024
- CDKN1A (cyclin dependent kinase inhibitor 1A): chromatin immunoprecipitation assay, inferred by curator [GTRD, ORegAnno, PAZAR, ReMap, TFe_via_DoRothEA, TRRUST]; PMID 29126285, 22458515, 17885207, 26578589, 18971253, 27924024 and 1 more
- ABCG5 (ATP binding cassette subfamily G member 5): chromatin immunoprecipitation assay, inferred by curator [GTRD, ORegAnno, PAZAR, ReMap, TRRUST]; PMID 29126285, 26578589, 18971253, 27924024, 21123766, 29087512
- CYP3A4 (cytochrome P450 family 3 subfamily A member 4): chromatin immunoprecipitation assay, electrophoretic mobility shift assay, inferred by curator [GTRD, HTRI, ORegAnno, PAZAR, TRRUST]; PMID 12514743, 26578589, 18971253, 27924024, 29087512, 14742674 and 1 more
- SHBG (sex hormone binding globulin): chromatin immunoprecipitation assay, inferred by curator [GTRD, ORegAnno, PAZAR, TRRUST]; PMID 26578589, 22210320, 18971253, 27924024, 29087512
- EPO (erythropoietin): chromatin immunoprecipitation assay, electrophoretic mobility shift assay, inferred by curator [GTRD, HTRI, ORegAnno, PAZAR, ReMap]; PMID 29126285, 26578589, 18971253, 27924024, 7891708, 22900683
- CYP26A1 (cytochrome P450 family 26 subfamily A member 1): chromatin immunoprecipitation assay, inferred by curator [GTRD, IntAct_via_DoRothEA, ORegAnno, PAZAR, ReMap]; PMID 29126285, 24819304, 24234451, 26578589, 18971253, 27924024
- AFP (alpha fetoprotein): chromatin immunoprecipitation assay, inferred by curator [GTRD, ORegAnno, PAZAR, ReMap, TRRUST]; PMID 29126285, 9792724, 26578589, 18971253, 27924024, 29087512
- PCK1 (phosphoenolpyruvate carboxykinase 1): chromatin immunoprecipitation assay, inferred by curator [GTRD, HTRI, KEGG_via_DoRothEA, ORegAnno, PAZAR, ReMap]; PMID 29126285, 27899662, 19651778, 26578589, 18971253, 27924024 and 1 more
- APOA1 (apolipoprotein A1): chromatin immunoprecipitation assay, inferred by curator [GTRD, IntAct_via_DoRothEA, ORegAnno, PAZAR, ReMap, TRRUST]; PMID 8626539, 29126285, 7961760, 24234451, 23628799, 26578589 and 3 more
- SLC22A6 (solute carrier family 22 member 6): electrophoretic mobility shift assay, inferred by curator [HTRI, TRRUST]; PMID 17344191, 29087512, 22900683
- C3 (complement C3): chromatin immunoprecipitation assay, inferred by curator [GTRD, IntAct_via_DoRothEA, ORegAnno, PAZAR, ReMap]; PMID 29126285, 24234451, 23628799, 26578589, 18971253, 27924024
- ABCG8 (ATP binding cassette subfamily G member 8): chromatin immunoprecipitation assay, inferred by curator [GTRD, ORegAnno, PAZAR, TRRUST]; PMID 26578589, 18971253, 27924024, 21123766, 29087512
- SULT2A1 (sulfotransferase family 2A member 1): chromatin immunoprecipitation assay, inferred by curator [GTRD, HTRI, IntAct_via_DoRothEA, ORegAnno, PAZAR, ReMap, TFe_via_DoRothEA]; PMID 29126285, 22458515, 24234451, 26578589, 17687072, 18971253 and 2 more
- APOB (apolipoprotein B): chromatin immunoprecipitation assay, inferred by curator [GTRD, ORegAnno, PAZAR, ReMap, TFactS_via_DoRothea, TRRUST]; PMID 29126285, 9921275, 1639815, 26578589, 22761861, 18971253 and 4 more
- PPARA (peroxisome proliferator activated receptor alpha): chromatin immunoprecipitation assay, electrophoretic mobility shift assay, inferred by curator [GTRD, HTRI, ORegAnno, PAZAR, ReMap, TRRUST]; PMID 29126285, 26578589, 18971253, 27924024, 11981036, 29087512 and 1 more
- C1QTNF5 (C1q and TNF related 5): chromatin immunoprecipitation assay, electrophoretic mobility shift assay, inferred by curator [HTRI, TRRUST]; PMID 22900683, 29087512, 20621834
- APOC3 (apolipoprotein C3): chromatin immunoprecipitation assay, inferred by curator [GTRD, IntAct_via_DoRothEA, ORegAnno, PAZAR, ReMap, TRRUST]; PMID 29126285, 24234451, 1639815, 26578589, 21241755, 18971253 and 4 more
- RNASE2 (ribonuclease A family member 2): affinity technology, chromatin immunoprecipitation assay, electrophoretic mobility shift assay, inferred by curator [GTRD, HTRI, ORegAnno, PAZAR, ReMap, TRRUST]; PMID 29126285, 26578589, 18971253, 27924024, 29087512, 22900683 and 1 more
- UGT1A9 (UDP glucuronosyltransferase family 1 member A9): chromatin immunoprecipitation assay, inferred by curator [GTRD, IntAct_via_DoRothEA, ReMap, TFe_via_DoRothEA]; PMID 29126285, 22458515, 24234451, 27924024, 15470081
- KCNJ11 (potassium inwardly rectifying channel subfamily J member 11): chromatin immunoprecipitation assay, inferred by curator [GTRD, ReMap, TRRUST]; PMID 29087512, 17894829, 29126285, 27924024
- G6PC1 (glucose-6-phosphatase catalytic subunit 1): chromatin immunoprecipitation assay, inferred by curator [GTRD, KEGG_via_DoRothEA, ORegAnno, PAZAR, ReMap]; PMID 29126285, 27899662, 26578589, 18971253, 27924024, 15933209
- SLC26A3 (solute carrier family 26 member 3): chromatin immunoprecipitation assay, inferred by curator [GTRD, ORegAnno, PAZAR, ReMap, TRRUST]; PMID 29126285, 17761837, 26578589, 18971253, 27924024, 29087512
- CEACAM1 (CEA cell adhesion molecule 1): chromatin immunoprecipitation assay, inferred by curator [GTRD, ORegAnno, PAZAR, TRRUST]; PMID 26578589, 8055923, 18971253, 27924024, 29087512
- SERPINC1 (serpin family C member 1): chromatin immunoprecipitation assay, inferred by curator [GTRD, ORegAnno, PAZAR, ReMap, TRRUST]; PMID 29126285, 26578589, 18971253, 27924024, 8910619, 29087512
- FABP2 (fatty acid binding protein 2): chromatin immunoprecipitation assay, electrophoretic mobility shift assay, inferred by curator [HTRI, ReMap, TRRUST]; PMID 17343826, 29087512, 29126285, 22900683

Transcription factor: HNF4A (hepatocyte nuclear factor 4 alpha)
